# B cell, Lung, Lung Adenocarcinoma

Organism: Homo sapiens
Source: CellMarker 2.0
Tissue: Lung
Condition: Lung Adenocarcinoma

Marker genes (16):
- BLK (BLK proto-oncogene, Src family tyrosine kinase): experiment (PMID 33520406)
- CD19 (CD19 molecule): experiment (PMID 33144684, 33377642, 33520406, 34663877)
- CD79A (CD79a molecule): experiment (PMID 33144684, 33377642, 34663877); review (PMID 33783985)
- CD79B (CD79b molecule): experiment (PMID 33144684, 33377642)
- FCRL2 (Fc receptor like 2): experiment (PMID 33520406)
- IGHA1 (immunoglobulin heavy constant alpha 1): experiment (PMID 33144684, 35140113)
- IGHG1 (immunoglobulin heavy constant gamma 1 (G1m marker)): experiment (PMID 33144684, 35140113); review (PMID 33783985)
- IGHM (immunoglobulin heavy constant mu): experiment (PMID 33144684)
- IGKC (immunoglobulin kappa constant): review (PMID 33783985)
- JCHAIN (joining chain of multimeric IgA and IgM): review (PMID 33783985)
- MA4A1: experiment (PMID 33520406)
- MS4A1 (membrane spanning 4-domains A1): experiment (PMID 33377642, 34663877, 35140113)
- PNOC (prepronociceptin): experiment (PMID 33520406)
- SPIB (Spi-B transcription factor): experiment (PMID 33520406)
- TCL1A (TCL1 family AKT coactivator A): experiment (PMID 33520406)
- TNFRSF17 (TNF receptor superfamily member 17): experiment (PMID 33520406)

Cell Ontology: CL:0000236
Papers: Single-cell RNA sequencing reveals heterogeneous tumor and immune cell populations in early-stage lung adenocarcinomas harboring EGFR mutations. Oncogene 2020 (PMID 33144684) | Circulating tumor cell characterization of lung cancer brain metastases in the cerebrospinal fluid through single-cell transcriptome analysis. Clinical and translational medicine 2020 (PMID 33377642) | A gene expression signature associated with B cells predicts benefit from immune checkpoint blockade in lung adenocarcinoma. Oncoimmunology 2021 (PMID 33520406) | Landscape and dynamics of single tumor and immune cells in early and advanced-stage lung adenocarcinoma. Clinical and translational medicine 2021 (PMID 33783985) | Single-cell RNA sequencing reveals distinct tumor microenvironmental patterns in lung adenocarcinoma. Oncogene 2021 (PMID 34663877) | Single-cell transcriptome analysis revealed a suppressive tumor immune microenvironment in EGFR mutant lung adenocarcinoma. Journal for immunotherapy of cancer 2022 (PMID 35140113)
